GO term: positive regulation of pheromone response MAPK cascade
Species: Nakaseomyces glabratus CBS 138
Database: Gene Ontology annotations
Description: Any process that activates or increases the frequency, rate or extent of a pheromone response MAPK cascade.
Identifier: GO:0062038
Parent terms: is a positive regulation of MAPK cascade; is a regulation of pheromone response MAPK cascade
Regulates: positively regulates pheromone response MAPK cascade
Aspect: biological process
Evidence codes: IEA electronic annotation

Genes annotated directly (3):
- STE2 (alpha-factor pheromone receptor STE2): acts upstream of or within, IEA
- RAS1 (Ras family GTPase RAS1): acts upstream of or within, IEA
- CAGL0M10153g: acts upstream of or within, IEA
